Compound: PD082077
Species: Homo sapiens
Database: Probes & Drugs

Targets (8):
- DBF4 (DBF4-CDC7 kinase regulatory subunit): biochemical pActivity 9.16
- CDK2 (cyclin dependent kinase 2): biochemical pActivity 6.31
- CDC7 (cell division cycle 7): biochemical pActivity 9.16
- CDK1 (cyclin dependent kinase 1): biochemical pActivity 5.14
- CCNB1 (cyclin B1): biochemical pActivity 5.14
- CDK9 (cyclin dependent kinase 9): biochemical pActivity 6.92
- CCNT1 (cyclin T1): biochemical pActivity 6.92
- CCNE1 (cyclin E1): biochemical pActivity 6.31
